# Rheaume et al.Nat Commun.34, Retina

Organism: Mus musculus
Source: CellMarker 2.0
Tissue: Retina
Condition: normal

Marker genes (16):
- Trappc3l (trafficking protein particle complex 3 like): single-cell sequencing (PMID 30018341)
- Slc22a3 (solute carrier family 22 (organic cation transporter), member 3): single-cell sequencing (PMID 30018341)
- Wnt8b (WNT family member 8B): single-cell sequencing (PMID 30018341)
- Dapk2 (death-associated protein kinase 2): single-cell sequencing (PMID 30018341)
- Ulk4 (unc-51-like kinase 4): single-cell sequencing (PMID 30018341)
- Scube2 (signal peptide, CUB domain, EGF-like 2): single-cell sequencing (PMID 30018341)
- Dab2 (disabled 2, mitogen-responsive phosphoprotein): single-cell sequencing (PMID 30018341)
- Hr (Hr, lysine demethylase and nuclear receptor corepressor): single-cell sequencing (PMID 30018341)
- Kit (Kit proto-oncogene receptor tyrosine kinase): single-cell sequencing (PMID 30018341)
- Zic4 (zinc finger protein of the cerebellum 4): single-cell sequencing (PMID 30018341)
- Adgrg2 (adhesion G protein-coupled receptor G2): single-cell sequencing (PMID 30018341)
- Myo18b (myosin XVIIIb): single-cell sequencing (PMID 30018341)
- Drc12 (dynein regulatory complex subunit 12): single-cell sequencing (PMID 30018341)
- Zic1 (zinc finger protein of the cerebellum 1): single-cell sequencing (PMID 30018341)
- Cfap206 (cilia and flagella associated protein 206): single-cell sequencing (PMID 30018341)
- Trmt9b (tRNA methyltransferase 9B): single-cell sequencing (PMID 30018341)

Cell Ontology: CL:0000740
Papers: Single cell transcriptome profiling of retinal ganglion cells identifies cellular subtypes. Nature communications 2018 (PMID 30018341)
